Organism: Xenopus tropicalis
Source: Gene Ontology annotations
Aspect: biological process
Evidence codes: IEA electronic annotation

Genes annotated directly: acts upstream of or within, IEA (15):
abl1 crhr1.2 eipr1 gapvd1 gsg1 gsg1l2 gsg1l2l itgb3 kcnq1 LOC100492908 nedd4 nedd4l p2rx7 p2rx7.2 vps35

Further genes annotated to more specific terms (242):
abca12, acsl5, adcy8, akap6, alkbh5, ankrd13a, ankrd13b, aplnr, appl1, appl2, arfgap1, arhgap1, arhgap8, arl6ip5, atp13a2, atp8b1, azin1, baiap3, bet1l, bicd1, bin1, borcs5, c1qtnf12, c2cd2l, c2cd5,
cacna1c, cacna1f, cacna1s, cacng1, cacng6, cadps, cadps2, cask, casq1, casq2, casr, cbarp, chga, cltrn, cnst, commd1, cplx1, cplx2, cplx4, crebl2, crh, crh.2, crhbp, dab2, dnajc13,
dnajc5, doc2a, doc2b, dpp10, dpp6, drd2, drd4, dtnbp1, dysf, edem1, edem2, efhb, ezr, ferry3, fkbp1a, fkbp1b, flot1, fmr1, foxo1, fxyd1, fxyd2, fxyd3, fxyd6, fxyd7, gcg,
gck, gip, golph3l, gripap1, hcrt, hip1, hip1r, homer1, homer2, homer3, htr1a, ica1, il1rapl1, inpp5f, iqsec1, iqsec2, iqsec3, kcnab1, kcnab2, kcnab3, kcng3, kcnip1, kcnip2, kcnip3, kcnip4,
kcnj1, kcnk16, kcnrg, kcns1, kcns2, kiss1r, kissr2, lamtor1, lgals3, lman1l, LOC100485014, LOC100488380, LOC100488580, LOC100493708, LOC100496148, LOC100496796, LOC100497338, LOC100498032, LOC100498409, LOC101733670, LOC116406955, LOC116407817, lrpap1, lypla1, lyplal1,
lyset, map2k1, mctp1, mctp2, MGC147475, mpv17l, msn, ncbp2, nf2, nkain1, nkain2, nkain3, nkain4, nos1, npsr1, npvf, nr1h2, nsun2, ophn1, pacsin1, pacsin2, pacsin3, pick1, pid1, pld1,
pld2, pld3, pln, pofut3, pofut4, prrt1, ptger3, ptprn, ptprn2, rab14, rab26, rab28, rab2b, rab33b, rab3d, rab4b, rala, rap1a, rap1b, rapgef4, rdx, rfx3, rhbdf1, rhbdf2, rims1,
rims2, rims3, rph3a, rph3al, rtn2, rubcn, rufy1, saraf, scg5, selenot, septin4, septin5, septin5.2, sergef, sh3tc2, slc31a2, slc35f6, slc38a2, smap1, snca, snx12, snx3, sstr5, stac, stac2,
stac3, ston1, stxbp1, sv2b, sv2c, svip, syt1, syt10, syt11, syt12, syt13, syt15, syt17, syt2, syt3, syt4, syt5, syt6, syt7, syt8, syt9, tesc, tfap2b, tgm2, tmem38a,
tmem38b, tmem97, trdn, unc119, uqcc2, vamp4, wdr44, wdr81, wnk1, wnk2, wnk3, wnk4, wwp2, XB5845204, zdhhc8, znf554, zpr1

GO term: regulation of transport
Any process that modulates the frequency, rate or extent of the directed movement of substances (such as macromolecules, small molecules, ions) into, out of or within a cell, or between cells, by means of some agent such as a transporter or pore.
Identifier: GO:0051049
Parent terms: is a regulation of localization
Regulates: regulates transport
Child terms with annotated genes: regulation of endocytosis (33); regulation of nucleobase-containing compound transport (3); regulation of lipid transport (8); regulation of intracellular transport (20); regulation of organic acid transport (3); regulation of transmembrane transport (50); regulation of monoatomic ion transport (66); regulation of secretion (91); positive regulation of transport (85); negative regulation of transport (41); regulation of protein transport (33); regulation of neurotransmitter transport (21); regulation of amine transport (6); regulation of vesicle-mediated transport (89); regulation of peptide transport (18); regulation of mitochondrial outer membrane permeabilization involved in apoptotic signaling pathway (2); regulation of synaptic vesicle transport (1); regulation of synaptic vesicle recycling (1)
